Organism: Homo sapiens
Source: miEAA, miRTarBase mature

microRNAs (3):
- hsa-miR-203b-3p
- hsa-miR-580-5p
- hsa-miR-7158-3p

microRNA set: TOPAZ1
